microRNA set: ESCRT II complex (GO:0000814)
Species: Homo sapiens
Database: miEAA, GO Annotations indirect mature

microRNAs (20):
- hsa-let-7c-3p
- hsa-miR-125a-3p
- hsa-miR-1260b
- hsa-miR-155-5p
- hsa-miR-186-5p
- hsa-miR-21-5p
- hsa-miR-24-3p
- hsa-miR-3177-5p
- hsa-miR-4480
- hsa-miR-4662a-5p
- hsa-miR-4676-5p
- hsa-miR-4693-3p
- hsa-miR-496
- hsa-miR-574-5p
- hsa-miR-575
- hsa-miR-6858-3p
- hsa-miR-6867-5p
- hsa-miR-6882-5p
- hsa-miR-759
- hsa-miR-92a-3p
